Organism: Homo sapiens
Source: Harmonizome
Chemical ligand-receptor interactions curated by experts

## estriol
Genes: ESR1, ESR2

## compound 8f [PMID:20615702]
Genes: HCAR2

## SiFA-Asn(AcNH-β-Glc)-PEG-Tyr³-octreotate
Genes: SSTR2

## meloxicam
Genes: PTGS1, PTGS2

## cilazapril
Genes: ACE

## MRS1486
Genes: ADORA3

## linoleic acid
An octadecadienoic acid in which the two double bonds are at positions 9 and 12 and have Z (cis) steeochemistry. (Chemical Entities of Biological Interest Ontology, CHEBI_17351)
Genes: FFAR1, FFAR4, HNF4A, KCNB1, PPARG, TRPM8

## rifampicin
A rifamycin that is a a semisynthetic antibiotic derived from Amycolatopsis rifamycinica (previously known as Amycolatopsis mediterranei and Streptomyces mediterranei) (Chemical Entities of Biological Interest Ontology, CHEBI_28077)
Genes: NR1I2, SLCO1A2, SLCO1B1, SLCO1B3

## S20928
Genes: MTNR1A, MTNR1B

## oxaprozin
Genes: PTGS1, PTGS2

## repaglinide
Genes: ABCC8

## pyrilamine
Genes: HRH1

## tripelennamine
Genes: HRH1

## compound 20f [PMID:21536438]
Genes: GPR119

## benzylcysteine
Genes: SLC1A5

## acetylcholine
Genes: CHRM1, CHRM2, CHRM3, CHRM4, CHRM5

## beclometasone
Genes: NR3C1

## KE 108
Genes: SSTR1, SSTR2, SSTR3, SSTR4, SSTR5

## CPT
Genes: ADORA1

## fludarabine
Genes: RRM1, RRM2

## SDZ 205557
Genes: HTR4

## budesonide
A glucocorticoid steroid having a highly oxygenated pregna-1,4-diene structure. It is used mainly in the treatment of asthma and non-infectious rhinitis and for treatment and prevention of nasal polyposis. (Chemical Entities of Biological Interest Ontology, CHEBI_3207)
Genes: NR3C1

## BPH-830
Genes: FDFT1

## macitentan
A member of the class of sulfamides in which the two amino groups of sulfonamide are substituted by 5-(4-bromophenyl)-6-{2-[(5-bromopyrimidin-2-yl)oxy]ethoxy}pyrimidin-4-yl and propyl groups. An orphan drug used for the treatment of pulmonary arterial hypertension. (Chemical Entities of Biological Interest Ontology, CHEBI_76607)
Genes: EDNRA, EDNRB

## MRS2211
Genes: P2RY13

## JWH-133
Genes: CNR2

## citric acid
A tricarboxylic acid that is propane-1,2,3-tricarboxylic acid bearing a hydroxy substituent at position 2. It is an important metabolite in the pathway of all aerobic organisms. (Chemical Entities of Biological Interest Ontology, CHEBI_30769)
Genes: PKD2L1, TRPV4

## tiotropium
Genes: CHRM3

## ONO-4057
Genes: LTB4R

## L-162 313
Genes: AGTR1


Collection: Guide to Pharmacology Chemical Ligands of Receptors
